Organism: Homo sapiens
Source: Harmonizome dataset GO Biological Process Annotations 2015
Set type: biological process

Genes (219):
SULT1A1 ACACB AGXT2 SULT1A2 OSGEPL1 PANK1 ATP5MC1 DCAKD AMPD3 GBA3 CTPS2 NUDT18 GBA2 MAT2A PPCDC ATP5F1C AK9 AKR1B1 DUT AK3 RP2 NT5C1A ATP6V0A2 AKR1C1 SLC35B2
MT-ATP6 NUDT9 APOBEC3C DPYS GMPS APOBEC3G ADK ACOT7 NME4 CBR4 PNP DCK BHMT2 PDE6A MSH2 ATP6V0A1 DMAC2L PRPS2 ATP5PO ATP5MC2 DNPH1 GLA APRT AHCY MTO1
ADCYAP1 NAGA AMD1 MT-CO1 ATP5MG ENPP1 NIPSNAP2 COASY DNMT3B NUDT7 MRI1 QTRT2 ATP5MF BPNT1 UPB1 ENPP4 ADA2 ATP5F1D PPCS SURF1 APIP ATP6V1A PANK2 QTRT1 ABHD10
GUK1 AKR1B10 NT5C ADA DERA MAPDA NT5C2 SLC34A1 HPRT1 NME3 TEFM CHCHD10 SULT2B1 TYMS SLC35B3 PRKAG2 NT5E ATP7A ENTPD5 STOML2 PTGDR MTHFR AK5 APOBEC3F UQCRC1
ATP6V1B2 UPP1 NDUFS1 SULT1C4 SULT1C2 SLC26A1 UQCRH ATP6V1B1 SULT4A1 LDHC IMPDH1 NME8 NME9 SLC26A2 MCCC2 TRMT61B TK2 UMPS ATP5F1B PAPSS1 NME7 OSGEP DHFR2 UPP2 ATP5PB
ERH CMPK1 SULT2A1 AKR1C3 ADSL UQCRB PANK4 ACP3 TCIRG1 SLC25A13 MAT2B FIGNL1 UPRT ENTPD4 MAT1A NME5 OARD1 ADSS1 GNMT FUCA2 AHCYL1 ATP5F1E PPAT SULT1E1 AKR7A2
ATP5F1A OCLN APOBEC1 CTPS1 ATP5MC3 UCK1 AKR1C4 PANK3 IMPDH2 PKLR NME1 NADK ATP5PF DCTD NME6 MLYCD ACACA GMPR2 ACLY FXN ATP5ME PDE6B CROT UCKL1 UQCRC2
DHODH ALDOA NT5C3A PAPSS2 AKR1C2 ATIC CAD AICDA DGUOK AK2 APOBEC3H TK1 MT-ATP8 TP53RK NSF VPS9D1 TYW5 ADSS2 TYMP ATP5PD CDA SULT1B1 MCEE NT5M PRTFDC1
MACROD2 APOBEC2 HMGCR DPYD MACROD1 CTNS AK1 SLC25A25 TGFB1 BAD MTAP BHMT ATP5MGL FUCA1 DNMT3A UCK2 ATP6V0A4 TH AHCYL2

Gene set: glycosyl compound metabolic process
The chemical reactions and pathways involving glycosyl compound. (Gene Ontology, GO_1901657)
Link: http://amigo.geneontology.org/amigo/term/GO:1901657
